# increased urine antidiuretic hormone level

Organism: Mus musculus
Source: Mouse Genome Informatics, Mammalian Phenotype annotations of single-gene genotypes

an increased amount of antidiuretic hormone in the urine compared to the normal state

Genes whose perturbation gives this phenotype (2):
- Agt (angiotensinogen): Agt<tm1Afu>/Agt<tm1Afu> PMID:9507198
- Sirt1 (sirtuin 1): Sirt1<tm1Mcby>/Sirt1<tm1Mcby> PMID:18687325

Identifier: MP:0011543
Synonyms: increased urine ADH level; increased urine arginine vasopressin level; increased urine argipressin level; increased urine AVP level; increased urine vasopressin level
Parent terms: is a abnormal urine antidiuretic hormone level; is a increased urine hormone level
